Organism: Homo sapiens
Source: Gene Ontology annotations
Aspect: biological process
Evidence codes: IEA electronic annotation

Genes annotated directly (1):
- BIRC2 (baculoviral IAP repeat containing 2): involved in, IEA

Further genes annotated to more specific terms (2):
DDX11, TIMELESS

GO term: response to bleomycin
Any process that results in a change in state or activity of a cell or an organism (in terms of movement, secretion, enzyme production, gene expression, etc.) as a result of a bleomycin stimulus.
Identifier: GO:1904975
Parent terms: is a response to nitrogen compound; is a response to oxygen-containing compound
Child terms with annotated genes: cellular response to bleomycin (2)
